Organism: Homo sapiens
Source: Harmonizome dataset CCLE Cell Line Gene Mutation Profiles
Set type: cell line
Association: gene-cell line associations by mutation of gene in cell line
Measurement: gene mutation by hybrid capture sequencing

Genes (68):
- ADAM17 (ADAM metallopeptidase domain 17)
- ADAM28 (ADAM metallopeptidase domain 28)
- ALPK2 (alpha kinase 2)
- ASPH (aspartate beta-hydroxylase)
- BIRC6 (baculoviral IAP repeat containing 6)
- BTG1 (BTG anti-proliferation factor 1)
- CDC42BPA (CDC42 binding protein kinase alpha)
- CDK18 (cyclin dependent kinase 18)
- CEP43 (centrosomal protein 43)
- CHL1 (cell adhesion molecule L1 like)
- CLTCL1 (clathrin heavy chain like 1)
- CREB3L2 (cAMP responsive element binding protein 3 like 2)
- DCLK3 (doublecortin like kinase 3)
- DNAH8 (dynein axonemal heavy chain 8)
- DST (dystonin)
- FANCA (FA complementation group A)
- FLCN (folliculin)
- FLI1 (Fli-1 proto-oncogene, ETS transcription factor)
- FLT3 (fms related receptor tyrosine kinase 3)
- FN1 (fibronectin 1)
- GRIA3 (glutamate ionotropic receptor AMPA type subunit 3)
- GUCY2C (guanylate cyclase 2C)
- HCK (HCK proto-oncogene, Src family tyrosine kinase)
- HNF1A (HNF1 homeobox A)
- ILK (integrin linked kinase)
- ITGAV (integrin subunit alpha V)
- ITPR2 (inositol 1,4,5-trisphosphate receptor type 2)
- KMT2A (lysine methyltransferase 2A)
- LRP1B (LDL receptor related protein 1B)
- LRRK1 (leucine rich repeat kinase 1)
- MAF (MAF bZIP transcription factor)
- MAML3 (mastermind like transcriptional coactivator 3)
- MAP3K1 (mitogen-activated protein kinase kinase kinase 1)
- MAP3K14 (mitogen-activated protein kinase kinase kinase 14)
- MAPK14 (mitogen-activated protein kinase 14)
- MAPKAPK3 (MAPK activated protein kinase 3)
- NCAM1 (neural cell adhesion molecule 1)
- NEK3 (NIMA related kinase 3)
- NLRP3 (NLR family pyrin domain containing 3)
- NR1H2 (nuclear receptor subfamily 1 group H member 2)
- NUP214 (nucleoporin 214)
- PAX3 (paired box 3)
- PAX5 (paired box 5)
- PGGT1B (protein geranylgeranyltransferase type I subunit beta)
- PIK3C2G (phosphatidylinositol-4-phosphate 3-kinase catalytic subunit type 2 gamma)
- PKHD1 (PKHD1 ciliary IPT domain containing fibrocystin/polyductin)
- PLCG2 (phospholipase C gamma 2)
- PRKAA2 (protein kinase AMP-activated catalytic subunit alpha 2)
- PRKD2 (protein kinase D2)
- PRKDC (protein kinase, DNA-activated, catalytic subunit)
- RNASEL (ribonuclease L)
- RPS6KA5 (ribosomal protein S6 kinase A5)
- RPS6KB1 (ribosomal protein S6 kinase B1)
- RPS6KL1 (ribosomal protein S6 kinase like 1)
- RUNX2 (RUNX family transcription factor 2)
- SACS (sacsin molecular chaperone)
- SEPTIN5 (septin 5)
- SETDB1 (SET domain bifurcated histone lysine methyltransferase 1)
- SPEN (spen family transcriptional repressor)
- STK31 (serine/threonine kinase 31)
- TCF3 (transcription factor 3)
- TEC (tec protein tyrosine kinase)
- TMEM123 (transmembrane protein 123)
- TNRC6B (trinucleotide repeat containing adaptor 6B)
- TRIM67 (tripartite motif containing 67)
- TRPS1 (transcriptional repressor GATA binding 1)
- VEGFC (vascular endothelial growth factor C)
- WNK1 (WNK lysine deficient protein kinase 1)

Gene set: OCIAML2
Human acute myeloid leukemia cell line; established from the peripheral blood of a 65-year-old man with acute myeloid leukemia. (BRENDA Tissue and Enzyme Source Ontology, BTO_0004619)
